dilated cardiomyopathy 1CC
Homo sapiens, GenCC gene-disease validity submissions

Identifier: MONDO:0013147

Genes (1):
- NEXN (nexilin F-actin binding protein): strong (autosomal dominant, ClinGen) PMID:12053183 PMID:19881492; limited (autosomal dominant, Labcorp Genetics (formerly Invitae)) PMID:19881492 PMID:20970104; strong (semidominant, PanelApp Australia) PMID:32058062 PMID:33947203
